Set: HP_ABNORMAL_SALIVARY_GLAND_MORPHOLOGY
Species: Homo sapiens
Database: MSigDB 2026.2.Hs, Human Phenotype Ontology
Description: Abnormal salivary gland morphology. Any abnormality of the salivary glands, the exocrine glands that produce saliva. [https://orcid.org/0000-0002-0736-9199]
Exact source: HP:0010286

Members (31):
KRAS PSMB8 MLH1 SHARPIN HLA-DRB1 TP63 LYN PRDM10 PLAG1 NOD2 AKT1 MSH2 TGFBR2 FGFR2 PMS1 TCOF1 BTNL2 FGF10 FLCN FGFR3 MSH6 GUK1 B2M EPCAM PMS2
IRF6 ATP2A2 PIK3CA GRHL3 OGDH CXCR4
